Organism: Rattus norvegicus
Source: Rat Genome Database disease ontology annotations
Evidence codes: ISO sequence orthology

Genes annotated directly (3):
- Kat6b (lysine acetyltransferase 6B): ISO from CTD; ISO from OMIM; ISO from ClinVar PMID:22077973; 1 more
- Smarca2 (SWI/SNF related BAF chromatin remodeling complex subunit ATPase 2): ISO from ClinVar PMID:32694869
- Ube3b (ubiquitin protein ligase E3B): ISO from ClinVar PMID:25741868

Disease: Ohdo syndrome, SBBYS variant
A Ohdo syndrome that is characterized by blepharophimosis, ptosis and intellectual disability and that has material basis in heterozygous mutation in the KAT6B gene on chromosome 10q22.
Identifier: DOID:0060290
Synonyms: blepharophimosis and mental retardation syndrome, Say-Barber-Biesecker-Young-Simpson type; blepharophimosis-intellectual deficit syndrome, Say-Barber-Biesecker-Young-Simpson type; blepharophimosis - intellectual disability syndrome; blepharophimosis-intellectual disability syndrome, SBBYS type; mental retardation-unusual facies-hypothyroidism; Ohdo Syndrome, Say-Barber-Biesecker Variant
Parent terms: is a congenital hypothyroidism; is a Ohdo syndrome; is a Facies; is a Joint Instability
